Pathway: tramadol pharmacokinetics pathway
Species: Homo sapiens
Database: Rat Genome Database Pathway Ontology annotations
Description: The pathway of processing - absorption, distribution, metabolism or elimination - of tramadol, an analgesic used in the treatment of pain. Genetic variations can result in changes in the availability of the drug.
Identifier: PW:0001099
Parent terms: is a tramadol drug pathway
Evidence codes: EXP inferred from experiment

Genes annotated directly: EXP from SMPDB (7):
- CYP2D6 (cytochrome P450 family 2 subfamily D member 6 (gene/pseudogene))
- UGT1A8 (UDP glucuronosyltransferase family 1 member A8)
- SLC22A1 (solute carrier family 22 member 1)
- ABCC2 (ATP binding cassette subfamily C member 2)
- UGT2B7 (UDP glucuronosyltransferase family 2 member B7)
- CYP3A4 (cytochrome P450 family 3 subfamily A member 4)
- CYP2B6 (cytochrome P450 family 2 subfamily B member 6)
